Curated Gene Ontology annotations of one organism
Evidence codes: IDA direct assay

D-mannose binding (molecular function, GO:0005537)
- C0HK27 (Lectin): enables, IDA PMID:28196677

Organism: Dioclea lasiophylla
